Disease: enhanced S-cone syndrome 1
Species: Rattus norvegicus
Database: Rat Genome Database disease ontology annotations
Description: A retinal disease that is characterized by increased sensitivity to blue light; perception of blue light is mediated by what is normally the least populous cone photoreceptor subtype, the S (short wavelength, blue) cones and suffer visual loss, with night blindness occurring from early in life, varying degrees of L (long, red)- and M (middle, green)-cone vision, and retinal degeneration that has material basis in homozygous or compound heterozygous mutation in the nuclear receptor gene NR2E3 on chromosome 15q23.
Identifier: DOID:0061231
Synonyms: ESCS1
Parent terms: is a enhanced S-cone syndrome
Evidence codes: ISO sequence orthology

Genes annotated directly (1):
- Nr2e3 (nuclear receptor subfamily 2, group E, member 3): ISO from OMIM; ISO from ClinVar PMID:10655056
